spermine catabolic process
Gallus gallus, Gene Ontology annotations

The chemical reactions and pathways resulting in the breakdown of spermine, a polybasic amine found in human sperm, in ribosomes and in some viruses and involved in nucleic acid packaging.

Identifier: GO:0046208
Synonyms: spermine breakdown; spermine catabolism; spermine degradation
Parent terms: is a polyamine catabolic process; is a spermine metabolic process
Aspect: biological process
Evidence codes: IBA biological aspect of ancestor; IEA electronic annotation

Genes annotated directly (2):
- PAOX (polyamine oxidase): involved in, IEA
- SMOX (spermine oxidase): involved in, IBA
